# nuclear dna-directed rna polymerase complex

Organism: Homo sapiens
Source: Harmonizome dataset COMPARTMENTS Text-mining Protein Localization Evidence Scores
Set type: cellular component
Association: protein-cellular component associations from automated text-mining of biomedical literature
Measurement: association by text-mining

A protein complex, located in the nucleus, that possesses DNA-directed RNA polymerase activity. (Gene Ontology, GO_0055029)

Genes (175):
RTF1, CTR9, CDC73, LEO1, SUPT5H, H2BC9, H2BC26, H2BC18, H2BC5, H2BC4, H2BC7, H2BC1, INTS6, CDK8, SETD1A, H3-7, H3-3A, H3-3B, RPAP2, INTS7, CREBBP, INTS12, INTS1, CCNC, HIPK4,
INTS4, MED12, SUPT6H, SETD2, CITED4, SUPT7L, MIR192, BAZ1A, CHD1, INTS11, INTS3, INTS5, TRPV1, INIP, SLC39A3, IL19, TRIP4, SESTD1, CDK19, NCOA1, MED13, INTS9, PIEZO1, RRP12, TRPA1,
MED17, SLC6A16, SLC6A9, RANBP10, WNK3, SLC6A13, MED16, SLC39A1, SUPT4H1, STK16, SLC6A12, LHX9, PLEKHF1, FOXE3, SSU72, SLC6A14, SLC6A18, OSBP2, TRPV2, SLC6A20, SLC6A17, TRRAP, SLC6A15, DICER1, RGS9BP,
GSTK1, OSBPL8, HERC5, SLC6A11, GPBAR1, GJB5, SLC6A5, JAG2, CCAR2, CPSF3, OSBPL3, SLC6A8, POLR2A, GIT1, IKZF3, CPSF1, MED15, CARM1, MESP1, PCP2, ELF5, HIPK1, SKIC8, NPW, CDK9,
NABP2, SPIB, VIP, CPSF2, HCN3, PHF6, G6PC2, RANBP9, ARHGEF28, AFF1, MIR21, ADORA2B, RDH11, STAM2, RNF20, G6PC3, PYCR1, TRAPPC10, HIPK3, TUBG1, KAT2B, RGS7BP, AFF4, TPSG1, SFTPA2,
SMAD5, TADA3, ZFP36, CLCNKB, SLC6A3, LHX2, TRPV4, RBBP9, CBFA2T3, TP53, KCNQ4, ANKK1, MAF1, SLC6A19, FOXO1, SHD, CYTH2, GAS1, CRH, NPY, AKT1, PEG3, NANOG, CDX1, NFAT5,
SLC6A6, EOMES, TRPM3, GNB5, CRK, WNK4, BIK, TRPM8, STAM, CDK11A, TBP, XPO5, CCNH, DRD2, LSM4, ERG, PIF1, MLLT1, PPP1R1B, SMAD9, LMX1B, FOS, IDH1, CCR2, CDK4
